Signature: BoneMarrow_Croonquist03_50genes_IL6Stravation
Species: Homo sapiens
Database: GeneSigDB
Description: Table 1.Top 50 of 138 most differentially expressed genes in a comparison of IL-6 response versus IL-6 starvation effect
Tissue: Bone Marrow
Study organism: Human
Platform: affy_HG-U95Av2
Source paper: PMID 12791645, Table11

Genes (41):
- AHNAK (AHNAK nucleoprotein)
- BUB1 (BUB1 mitotic checkpoint serine/threonine kinase)
- CCNB1 (cyclin B1)
- CCNB2 (cyclin B2)
- CDC20 (cell division cycle 20)
- CDC45 (cell division cycle 45)
- CDC6 (cell division cycle 6)
- CDKN1C (cyclin dependent kinase inhibitor 1C)
- CDKN3 (cyclin dependent kinase inhibitor 3)
- CENPA (centromere protein A)
- CENPE (centromere protein E)
- DHFR (dihydrofolate reductase)
- FCER2 (Fc epsilon receptor II)
- FCGRT (Fc gamma receptor and transporter)
- FOXM1 (forkhead box M1)
- GINS1 (GINS complex subunit 1)
- HOMER3 (homer scaffold protein 3)
- IFIT2 (interferon induced protein with tetratricopeptide repeats 2)
- KIF11 (kinesin family member 11)
- KIF2C (kinesin family member 2C)
- KIFC1 (kinesin family member C1)
- LEFTY2 (left-right determination factor 2)
- LIG1 (DNA ligase 1)
- MAD2L1 (mitotic arrest deficient 2 like 1)
- MYBL2 (MYB proto-oncogene like 2)
- NCF2 (neutrophil cytosolic factor 2)
- OIP5 (Opa interacting protein 5)
- PCLAF (PCNA clamp associated factor)
- PLK4 (polo like kinase 4)
- POLD1 (DNA polymerase delta 1, catalytic subunit)
- PTP4A3 (protein tyrosine phosphatase 4A3)
- PTTG1 (PTTG1 regulator of sister chromatid separation, securin)
- RRAS (RAS related)
- RRM2 (ribonucleotide reductase regulatory subunit M2)
- SLC7A7 (solute carrier family 7 member 7)
- SPC25 (SPC25 component of NDC80 kinetochore complex)
- TK1 (thymidine kinase 1)
- TOP2A (DNA topoisomerase II alpha)
- TTK (TTK protein kinase)
- UBE2C (ubiquitin conjugating enzyme E2 C)
- WEE1 (WEE1 G2 checkpoint kinase)
